ZSCAN25 (zinc finger and SCAN domain containing 25)
Homo sapiens, ChEA3 tissue library, hematopoietic

Content: genes co-expressed with the factor in samples of this tissue

Co-expressed genes (300):
RP11-472I20.6 PSMD12P1 ZBTB25 CLVS1 ITGAD CCDC121 PDE3A RPL7L1P8 RP11-480I12.9 HSPA8P3 TXNRD2 POPDC1 KLF12 PROM2 GTF2IP7 RP5-859M6.1 TFAP4 GTF2IRD2B OPA3 CHST6 DOCK8-AS1 MYOM1 ZNF33BP1 UBE2CP2 HMGB1P39
PRKN CFH BPIFB1 RP1-37M3.8 GLB1L3 PHYHD1 TIPE3 CA5A GS1-124K5.2 MRLN ADH4 OR13F1 MSH5 RP4-657E11.10 SYNE4 PLXNA3 GTF2IRD2 ZSCAN10 GTF2IP9 ATP5MC1P3 HSFY3P PPP1R2 RP11-629O1.4 RP11-448G4.2 C1orf35
TNNI3K AC079325.5 CA6 DNAL1 MYH7B MOGAT3 RP11-564A8.4 NIPAL2 MAPKAPK5 NKD1 BSND RP11-85L21.5 LL0XNC01-116E7.1 FBXO27 PLPP2 RP11-216N21.2 SCN2B PNMA3 RPL30P1 ADAM29 DEFB110 PDLIM3 SPIRE2 ATP6AP1L ZNF135
ZNF680P1 CYP1A2 MDS2 PHB1P2 KB-1073A2.1 KRTDAP LRRC36 SNX18P23 RGS9 ZNF37BP GALNT9 KCNJ11 KLF2P4 SLFN12L CTD-2501B8.1 ZNF713 ZNF8 CLDN12 PDZK1P1 RP11-252O18.3 KRT8P48 SLC52A1 POMK SPACA6 CATSPERG
SEC14L4 GHR FAM90A26 MAPT NMNAT1 FAM3A ZNRF3 HAP1 MRPL35P2 SLC1A6 VENTXP4 TYSND1 AC007551.2 SSTR2 GOT2P1 FBLIM1 SIDT1 LINC03042 ADCY2 LHFPL5 AARD CNOT6LP1 HAMP OR7M1P SKP1P1
RAB42 KCNAB3 CYP4B1 SLC28A2 RP11-640N20.6 CCDC198 CHEK1 DSTNP1 GUCA1C FITM2 BICRA FLCN FBXL8 AGBL4 C5AR2 SCRG1 QPRT LIN7B HCAR1 TIGD3 CTD-2245F17.3 RPL12P3 AC013442.1 ZNF511-PRAP1 RHOXF2B
SCN4A ZNF554 TMEM120B GALR2 LRRC43 MIX23P5 SLC29A4 MTND5P4 ZNF774 AC092933.4 CNKSR3 C22orf15 TCF23 SUSD2 SMIM31 BMPR1A CTD-2024I7.1 RND1 RRN3P1 RP11-757O6.6 RPL32P3 CST8 LY6G5B TSLIG3C RP11-155G14.1
CFAP20DC POFUT4 XPNPEP2 BAG1 RAB11FIP4 FAM90A11 MOBP FFAR4 RP11-17E4.1 AC009967.3 USHBP1 CIAO3 NPM1P49 VSTM4 RP11-77H9.1 EPC2 GAPDHP22 RP11-2I17.1 SACK1F CCR4 TMEM213 NCMAP ITK ATP1B4 NAP1L6P
HLA-DRB2 AMD1P4 XXBAC-BPGBPG24O18.1 PLA2R1 SPDYE6 PGF TMEM145 MAPK13 FAM78B SIM2 CELP SPATA13 AL049794.1 CD300LG KATNBL1P3 RGN FARP1 ZNF382 AL365202.1 TRBV5-8 AKR7L NPFFR1 PNLIPP1 EXOSC6 DNAH10OS
PRSS27 IZUMO1 PTGR2 PLGLB1 OAZ3 KCTD19 RP11-820K3.3 TMEM132B P2RX5-TAX1BP3 TANGO6 GRAMD1B RP11-494M8.1 PRR27 HSPA9P1 AC005477.1 RRN3P3 CFAP299 BBS5 NPFF ZNF385C TRPV3 AC009302.2 RWDD2A FBXO48 PGBD5
SLC17A7 SPAG9 PIPOX AL354828.2 PEX26 STKLD1 OLAH FHAD1 CYP4F8 BORCS8 KIR3DX1 PDE6A KCNA7 AC010886.2 FPGT-TNNI3K GPR83 IPO7P1 RPL23AP63 HACE1 EGR4 RP11-58E21.1 RP11-407A16.8 DENND6A ZNF891 MARVELD3
PDE4C FOXK1 TTYH1 DPY19L2P2 CEP126 GOLGA2P11 SPRED3 KRT8P21 TERB1 USP49 RP11-454F8.2 ANKS1B SULT2A1 RP1L1 DRAXIN NOL3 CPAMD8 KLKP1 LRRC74BNL TRIM43CP UBE2Q2P1 RP11-712L6.8 XKR9 TM4SF5 GP2
